Disease: cholangiocarcinoma
Species: Rattus norvegicus
Database: Alliance of Genome Resources disease annotations
Description: A bile duct adenocarcinoma that has material basis in bile duct epithelial cells.
Identifier: DOID:4947
Synonyms: adult primary cholangiocarcinoma; adult primary cholangiocellular carcinoma; cholangiocarcinomas; Cholangiocellular Carcinoma; cholangiocellular carcinomas; cholangiosarcoma
Parent terms: is a bile duct adenocarcinoma
Child terms with annotated genes: extrahepatic bile duct carcinoma (5); intrahepatic cholangiocarcinoma (30)
Evidence codes: IAGP association of genotype and phenotype; IEA electronic annotation; IEP expression pattern

Associated genes (104):
- Runx3 (RUNX family transcription factor 3): marker via orthology, IEA based on RUNX3 (Hsa)
- Adrb2 (adrenoceptor beta 2): marker via orthology, IEA based on ADRB2 (Hsa)
- Osbp2 (oxysterol binding protein 2): marker via orthology, IEA based on OSBP2 (Hsa)
- Mmp2 (matrix metallopeptidase 2): marker, IEP PMID:15213623 | marker via orthology, IEA based on MMP2 (Hsa)
- Muc3l1 (mucin 3 like 1): marker via orthology, IEA based on MUC3A (Hsa)
- Muc4 (mucin 4, cell surface associated): marker, IEP PMID:19082442 | marker via orthology, IEA based on MUC4 (Hsa)
- Wnt9a (Wnt family member 9A): marker via orthology, IEA based on WNT9A (Hsa)
- Nat3 (N-acetyltransferase 3): implicated via orthology, IEA based on NAT2 (Hsa)
- Alox5 (arachidonate 5-lipoxygenase): marker via orthology, IEA based on ALOX5 (Hsa)
- Tnc (tenascin C): marker, IEP PMID:20816680
- Fscn1 (fascin actin-bundling protein 1): marker via orthology, IEA based on FSCN1 (Hsa)
- Atg101 (autophagy related 101): marker via orthology, IEA based on ATG101 (Hsa)
- Try5 (trypsin 5): marker via orthology, IEA based on PRSS2 (Hsa)
- Faslg (Fas ligand): implicated via orthology, IEA based on FASLG (Hsa)
- Cycs (cytochrome c, somatic): implicated via orthology, IEA based on CYCS (Hsa)
- Braf (B-Raf proto-oncogene, serine/threonine kinase): implicated via orthology, IEA based on BRAF (Hsa) | implicated, IAGP PMID:12692057
- Apoa1 (apolipoprotein A1): marker via orthology, IEA based on APOA1 (Hsa)
- Tnfaip3 (TNF alpha induced protein 3): marker via orthology, IEA based on TNFAIP3 (Hsa)
- Met (MET proto-oncogene, receptor tyrosine kinase): marker via orthology, IEA based on MET (Hsa) | marker, IEP PMID:14656942
- Apc (APC regulator of WNT signaling pathway): implicated via orthology, IEA based on APC (Hsa)
- Cycsl2 (cytochrome c, somatic like 2): implicated via orthology, IEA based on CYCS (Hsa)
- Ppia (peptidylprolyl isomerase A): implicated via orthology, IEA based on PPIA (Hsa)
- Nos2 (nitric oxide synthase 2): marker via orthology, IEA based on NOS2 (Hsa)
- Reg1a (regenerating family member 1 alpha): marker via orthology, IEA based on REG1A (Hsa)
- Osbpl7 (oxysterol binding protein-like 7): marker via orthology, IEA based on OSBPL7 (Hsa)
- Il4r (interleukin 4 receptor): marker via orthology, IEA based on IL4R (Hsa)
- Krt7 (keratin 7): marker via orthology, IEA based on KRT7 (Hsa)
- Sox17 (SRY-box transcription factor 17): marker, IEP PMID:20816680
- LOC102554637 (anionic trypsin-2-like): marker via orthology, IEA based on PRSS2 (Hsa)
- Ptgs2 (prostaglandin-endoperoxide synthase 2): marker via orthology, IEA based on PTGS2 (Hsa)
- Mdm2 (MDM2 proto-oncogene): marker via orthology, IEA based on MDM2 (Hsa)
- Tgfbr2 (transforming growth factor, beta receptor 2): marker, IEP PMID:12632524
- Muc6 (mucin 6, oligomeric mucus/gel-forming): marker via orthology, IEA based on MUC6 (Hsa)
- Mgmt (O-6-methylguanine-DNA methyltransferase): implicated via orthology, IEA based on MGMT (Hsa)
- Muc5b (mucin 5B, oligomeric mucus/gel-forming): marker via orthology, IEA based on MUC5B (Hsa)
- Slc60a1 (solute carrier family 60 member 1): marker via orthology, IEA based on SLC60A1 (Hsa)
- Asph (aspartate-beta-hydroxylase): implicated via orthology, IEA based on ASPH (Hsa)
- Fgf2 (fibroblast growth factor 2): marker via orthology, IEA based on FGF2 (Hsa)
- Pawr (pro-apoptotic WT1 regulator): marker via orthology, IEA based on PAWR (Hsa)
- Cdkn2a (cyclin-dependent kinase inhibitor 2A): marker via orthology, IEA based on CDKN2A (Hsa)
- Nat1 (N-acetyltransferase 1): implicated via orthology, IEA based on NAT2 (Hsa)
- Prss2l1 (protease, serine, 2 like 1): marker via orthology, IEA based on PRSS2 (Hsa)
- Alb (albumin): marker via orthology, IEA based on ALB (Hsa)
- Ppial4d (peptidylprolyl isomerase A (cyclophilin A)-like 4D): implicated via orthology, IEA based on PPIA (Hsa)
- Pir (pirin): marker via orthology, IEA based on PIR (Hsa)
- Gstm1 (glutathione S-transferase mu 1): implicated via orthology, IEA based on GSTM1 (Hsa)
- Ins2 (insulin 2): marker via orthology, IEA based on INS (Hsa)
- Prex2 (phosphatidylinositol-3,4,5-trisphosphate-dependent Rac exchange factor 2): implicated via orthology, IEA based on PREX2 (Hsa)
- Muc1 (mucin 1, cell surface associated): marker via orthology, IEA based on MUC1 (Hsa) | marker, IEP PMID:15213623; IEP PMID:18081149
- Nr1h4 (nuclear receptor subfamily 1, group H, member 4): marker, IEP PMID:24255171
- Ugt1a7c (UDP glucuronosyltransferase 1 family, polypeptide A7C): marker via orthology, IEA based on UGT1A9 (Hsa)
- Try10 (trypsin 10): marker via orthology, IEA based on PRSS2 (Hsa)
- Ins1 (insulin 1): marker via orthology, IEA based on INS (Hsa)
- Cdkn2b (cyclin-dependent kinase inhibitor 2B): marker via orthology, IEA based on CDKN2A (Hsa)
- Notch1 (notch receptor 1): marker via orthology, IEA based on NOTCH1 (Hsa)
- Ttr (transthyretin): marker via orthology, IEA based on TTR (Hsa)
- Epor (erythropoietin receptor): marker, IEP PMID:23052842
- Mir21 (microRNA 21): marker via orthology, IEA based on MIR21 (Hsa)
- Hgf (hepatocyte growth factor): marker, IEP PMID:10827151 | marker via orthology, IEA based on HGF (Hsa)
- Gstm2 (glutathione S-transferase mu 2): implicated via orthology, IEA based on GSTM1 (Hsa)
- Cycs-ps9 (cytochrome c, somatic, pseudogene 9): implicated via orthology, IEA based on CYCS (Hsa)
- Muc3a (mucin 3A, cell surface associated): marker via orthology, IEA based on MUC3A (Hsa)
- Tgfb1 (transforming growth factor, beta 1): marker via orthology, IEA based on TGFB1 (Hsa) | marker, IEP PMID:12632524
- Prss56 (serine protease 56): marker via orthology, IEA based on PRSS56 (Hsa)
- Ppp3ca (protein phosphatase 3 catalytic subunit alpha): marker via orthology, IEA based on PPP3CA (Hsa)
- Kit (KIT proto-oncogene receptor tyrosine kinase): marker via orthology, IEA based on KIT (Hsa)
- Prrg4 (proline rich and Gla domain 4): marker via orthology, IEA based on PRRG4 (Hsa)
- Wdhd1 (WD repeat and HMG-box DNA binding protein 1): implicated via orthology, IEA based on WDHD1 (Hsa)
- Mki67 (marker of proliferation Ki-67): marker via orthology, IEA based on MKI67 (Hsa)
- Slc7a5 (solute carrier family 7 member 5): implicated via orthology, IEA based on SLC7A5 (Hsa) | marker via orthology, IEA based on SLC7A5 (Hsa)
- Gnas (GNAS complex locus): implicated via orthology, IEA based on GNAS (Hsa)
- Prss2 (protease, serine, 2): marker via orthology, IEA based on PRSS2 (Hsa)
- Ezh2 (enhancer of zeste 2 polycomb repressive complex 2 subunit): implicated via orthology, IEA based on EZH2 (Hsa)
- Muc16 (mucin 16, cell surface associated): marker via orthology, IEA based on MUC16 (Hsa)
- Prss3 (serine protease 3): marker via orthology, IEA based on PRSS2 (Hsa)
- Rnf39 (ring finger protein 39): marker via orthology, IEA based on RNF39 (Hsa)
- Anxa8 (annexin A8): marker via orthology, IEA based on ANXA8 (Hsa)
- Muc5ac (mucin 5AC, oligomeric mucus/gel-forming): marker via orthology, IEA based on MUC5AC (Hsa)
- Sox2 (SRY-box transcription factor 2): marker via orthology, IEA based on SOX2 (Hsa)
- Epo (erythropoietin): marker, IEP PMID:23052842
- Ncam1 (neural cell adhesion molecule 1): marker via orthology, IEA based on NCAM1 (Hsa)
- Ugt1a9 (UDP glucuronosyltransferase family 1 member A9): marker via orthology, IEA based on UGT1A9 (Hsa)
- Gstp1 (glutathione S-transferase pi 1): implicated via orthology, IEA based on GSTP1 (Hsa)
- Muc2 (mucin 2, oligomeric mucus/gel-forming): marker via orthology, IEA based on MUC2 (Hsa)
- Abcc2 (ATP binding cassette subfamily C member 2): implicated via orthology, IEA based on ABCC2 (Hsa)
- Thbs1 (thrombospondin 1): marker via orthology, IEA based on THBS1 (Hsa) | implicated via orthology, IEA based on THBS1 (Hsa)
- Mir494 (microRNA 494): marker via orthology, IEA based on MIR494 (Hsa)
- Panx2 (pannexin 2): marker via orthology, IEA based on PANX2 (Hsa)
- Ogg1 (8-oxoguanine DNA glycosylase): implicated via orthology, IEA based on OGG1 (Hsa)
- Rnf43 (ring finger protein 43): implicated via orthology, IEA based on RNF43 (Hsa)
- Socs3 (suppressor of cytokine signaling 3): marker via orthology, IEA based on SOCS3 (Hsa)
- Mir155 (microRNA 155): marker via orthology, IEA based on MIR155 (Hsa)
- Mir192 (microRNA 192): marker via orthology, IEA based on MIR192 (Hsa)
- Hdac6 (histone deacetylase 6): marker via orthology, IEA based on HDAC6 (Hsa)
- Nat2 (N-acetyltransferase 2): implicated via orthology, IEA based on NAT2 (Hsa)
- Mmp9 (matrix metallopeptidase 9): marker, IEP PMID:15213623 | marker via orthology, IEA based on MMP9 (Hsa)
- Rassf8 (Ras association domain family member 8): marker via orthology, IEA based on RASSF8 (Hsa)
- Ugt1a8 (UDP glucuronosyltransferase family 1 member A8): marker via orthology, IEA based on UGT1A9 (Hsa)
- LOC100911252 (peptidyl-prolyl cis-trans isomerase A-like): implicated via orthology, IEA based on PPIA (Hsa)
- Slc4a4 (solute carrier family 4 member 4): marker via orthology, IEA based on SLC4A4 (Hsa)
- Il1r2 (interleukin 1 receptor type 2): marker via orthology, IEA based on IL1R2 (Hsa)
- Il6 (interleukin 6): marker via orthology, IEA based on IL6 (Hsa)
- Mthfr (methylenetetrahydrofolate reductase): implicated via orthology, IEA based on MTHFR (Hsa)
- Anxa2 (annexin A2): marker via orthology, IEA based on ANXA2 (Hsa)

Further genes annotated to more specific terms (27):
Fut1, Xpo1, Mir152, Runx1, Gata6, Bap1, Fas, Terc, Becn1, Tep1, Pbrm1, Mir200b, Lrp1b, Foxp3, Idh1, Mir221, Hsp90aa1, Lcn2, Kmt2c, Pten, Fut2, Hsp90ab1, Arid1a, Smad4, Kras,
Rac1, Idh2
